Organism: Homo sapiens
Source: miEAA, miRTarBase mature

microRNAs (2):
hsa-miR-10a-5p, hsa-miR-193b-3p

microRNA set: C5
